abnormal male genitalia morphology
Mus musculus (genes given as human orthologs), Harmonizome dataset MPO Gene-Phenotype Associations

any structural anomaly of the masculine organs of reproduction or generation, external or internal (Mammalian Phenotype Ontology, MP_0009198)

Link: http://www.informatics.jax.org/searches/Phat.cgi?id=MP:0009198
Set type: phenotype
Association: gene-phenotype associations from phenotyping studies of knockout mice
Measurement: association by various assays depending on phenotype

Genes (558):
NR5A2, WNT5A, CCDC169-SOHLH2, VGF, YBX3, SCMH1, ZBTB16, TIAL1, GAMT, BAX, CAMK4, ROS1, MEI1, ING2, STAR, MAP7, PAIP2, VIP, SLC22A5, SUN1, NR0B2, SYCP3, UBB, TDRD5, RANBP9,
ASZ1, BCS1L, MXI1, TMPRSS11A, TCF21, PLK4, VPS54, SOX2, ATXN2, EHD1, DNMT3L, MYO6, CDKN2D, RARG, MDC1, JUND, ZC3HC1, RAD51C, FOS, RXFP2, AGTPBP1, MNS1, SNORD50A, OCA2, PATZ1,
PRDM9, BOLL, CPEB1, FGFR2, OSR1, CLPP, HEXA, STC2, MCPH1, PIWIL1, GNRHR, NCKAP1L, ABCA1, PAFAH1B1, PUM1, VIPR2, FKBP4, CYP11A1, TKT, CCNA1, TNF, PTTG1, SERPINF1, PTH2, PAX8,
PIP, M1AP, LEPR, BMP5, MGAT2, CCNE2, CCND2, USP2, DPY19L2, LHX9, AMHR2, TERC, LGR4, SOX3, HDAC2, SCARA5, RAD21L1, HFM1, TBXT, LOC101929327, MAB21L1, CD59, STUB1, TSN, UBE2B,
ZGLP1, CCNB1IP1, WDR77, SPAG16, SIX5, KMT2E, FANCC, HSPA2, PRL, LAMA2, TSC22D3, HMGA1, MSH5, APEX1, ROR2, E2F1, INSL3, FANCD2, GGT1, NPPC, LBR, SLC12A2, NANOS3, ELMO1, FGF9,
KCNJ6, LAMC1, SULT1E1, CIP2A, EAF2, PORCN, CHTF18, HOXD13, TBC1D20, FGF10, RAD23B, ASPM, RABL2A, CIB1, CENPB, MEI4, DMRTC2, HPRT1, NKX3-1, KL, PLCB1, KATNB1, EMX2, DND1, MAEL,
FHL5, TINF2, NPC1, MCM8, TBC1D4, GNPTAB, SYCE3, RET, USP1, SLC26A4, AR, GTF2A1, PSAP, KDM4D, ASB1, HEXB, RBP1, SLC9A3, APAF1, GPRC6A, KIT, KLHL10, MAN2A2, CTCFL, GNPAT,
TDRD6, UACA, ADRA1B, PTCH1, CUL4A, SPATA22, H2AX, LHX3, AFF4, NCOA1, ACP3, OTX2, SNRPE, EHD4, LHCGR, TP63, VRK1, NOS1, PAPOLB, PLTP, ATR, GATA4, INHA, PRDX4, HELQ,
TEX14, JAM3, BAD, DACT1, HSP90AA1, CLDN11, APC, DRD2, ENO4, BMP4, SLC14A1, PSIP1, HSPA4, SP4, TDRD7, B4GALT1, PFDN5, MFGE8, MANBA, PEPD, PIN1, NKX2-1, GADD45G, BRD4, HMGA2,
AGPS, DLG1, DAZ2, CDK4, NOTCH3, NDC1, RNF168, ATM, DHH, HMOX1, TRIP13, MEN1, FSHB, SHH, ARID5B, MECP2, SFRP1, ESR2, MOV10L1, HOXA13, BMAL1, TAF4B, MARK2, NOS2, ADGRG2,
PEX7, RAD18, ALKBH5, BMP8B, TMF1, MSH4, ADIPOR2, PRLR, DNAJA1, HTR1B, DMTF1, SERPINE2, TAS1R1, LMTK2, WNT9B, AMPH, MYBL1, ARX, NPEPPS, LHX1, MAP2, SEPTIN12, PAX2, BCO2, BGLAP,
NR2C2, BRCA1, PLD6, DAZAP1, PIWIL2, REC8, MORC1, CHST8, FANCL, GTF2I, HMGB2, CREB3L4, JMJD1C, SCRIB, LZTS2, OVOL1, SMAD1, EIF2S2, PER2, GTSF1, SIRT1, ATN1, PANK2, KISS1R, ACVR2A,
CDK16, CLCN2, CDKN2A, FNDC3A, FKBP6, NUP210L, TYR, KITLG, POLG, ETV5, MLH3, RARA, GAL, ZNF274, ESR1, CRISP1, CPAP, TP53, PLEKHA5, PTP4A2, INS, GSTK1, NR5A1, STX2, FOXC1,
UTP14C, GJA1, PAFAH1B2, ELOVL2, LEP, PLAU, SMC1B, SLC14A2, FOXI1, PPP1CC, FSHR, LRP6, CNOT7, ACSBG1, PUM2, EPHA4, SH2B1, MAD2L2, SYCE2, KIF18A, EPHB6, HORMAD1, SLC25A31, RHCG, TGFB2,
EFNB2, ADRM1, CDKN1B, B4GALNT1, ATF4, PLEKHA1, CSF1, EIF4G3, EBF2, SERPINA5, SAFB, FOXP3, LIPE, SLX4, P2RX1, KDM3A, YBX2, INSL6, FXR1, TIMP1, CADM1, ZNF384, OTX1, TEX15, ACOX1,
SYCP1, LRAT, ZFP42, PROKR2, MSMB, TASP1, NANOS2, SERPINC1, AKAP12, AGO4, STAT5A, DNAJC5, SCG5, SYCE1, BRCA2, ARHGDIA, SPMAP2, SNORD50B, KISS1, PDCD4, IP6K1, CXCR2, TDRD1, OTC, GOLGA3,
SIAH1, ALKBH1, DKKL1, PLA2G3, PMS2, BMP8A, DHCR24, TDRD9, PARL, MCM9, EGR4, NR1H2, BDKRB2, WT1, FAM20C, FEM1B, RXRB, ZPBP, TRPV6, EFEMP1, BUB1, PIWIL4, WDR48, AQP1, NPHP1,
VDR, MLH1, RXFP1, HSF2, CDK2, SOHLH1, RBP4, PICK1, LHB, UBR2, PCYT1B, HIP1, SPTBN1, GAL3ST1, SLC19A2, GATM, ZNF148, PTDSS2, INHBA, BCL2L2, SGO2, HOXA11, FANCG, AKAP9, ERCC2,
CA2, PPM1D, CYP26B1, FUS, CTSV, DEDD, CGA, HSD17B4, LACTB2, SRD5A2, AQP8, HORMAD2, PLAG1, TAF7L, PCSK1, PEG3, EDA, FANCA, NR0B1, DDX4, DMRT1, WWOX, CBX3, FMR1, TPST2,
LRP2, GHR, GNRH1, PDPK1, RNF17, INPP5B, SPINK2, PDGFA, SPO11, TERT, SGPL1, FADS2, RNF8, SH2D3C, PHF13, OCLN, AMH, SLC19A1, UBE3A, NKD1, LIMK2, SYCP2, SLC4A2, DYNLT2, AKT1,
GALNT3, E2F6, GDF7, NRTN, IDO1, MEIOB, ATP2A2, CDKN1A, SMPD3, CKS2, NCOA2, SKP2, KATNAL1, CFTR, NEK1, LASP1, AHR, ALMS1, MAP3K4, HOXB13, CDKN2C, HOXA10, RLN1, NOG, NHLH2,
XPA, TBPL1, TK1, PTEN, PRDM1, DMC1, TDRKH, CNBD2, EGR1, STRBP, SBF1, BCL2L1, EWSR1, BSCL2, CDKN1C, FYN, EXO1, PSMC3IP, NECTIN2, ATAT1, DDX25, CREM, WHRN, FANCM, SNAI2,
LMNA, CYP19A1, ARL4A, NXF2, SOX8, GBA2, TRAF6, EPB41L2
